Disease: thrombocytopenia 11 with multiple congenital anomalies and dysmorphic facies
Species: Homo sapiens
Database: GenCC gene-disease validity submissions
Identifier: MONDO:0958000

Genes (1):
- RAP1B (RAP1B, member of RAS oncogene family): moderate (autosomal dominant, Ambry Genetics); moderate (autosomal dominant, ClinGen) PMID:1628649 PMID:15696195; limited (autosomal dominant, G2P) PMID:26280580 PMID:32627184; strong (autosomal dominant, PanelApp Australia) PMID:26280580 PMID:32627184
